Organism: Candida albicans SC5314
Source: Gene Ontology annotations
Aspect: biological process
Evidence codes: IEA electronic annotation

Genes annotated directly (1):
- TFP1 (H(+)-transporting V1 sector ATPase subunit A): acts upstream of or within, IEA

GO term: intracellular arginine homeostasis
A homeostatic process involved in the maintenance of a steady state level of arginine within a cell.
Identifier: GO:0090465
Synonyms: arginine homeostasis; cellular arginine homeostasis
Parent terms: is a intracellular amino acid homeostasis
